GO term: response to symbiotic bacterium
Species: Gallus gallus
Database: Gene Ontology annotations
Description: Any process that results in a change in state or activity of a cell or an organism (in terms of movement, secretion, enzyme production, gene expression, etc.) as a result of a stimulus from a symbiotic bacterium, a bacterium living in close physical association with another organism.
Identifier: GO:0009609
Synonyms: response to symbiotic bacteria
Parent terms: is a response to symbiont; is a response to bacterium
Aspect: biological process
Evidence codes: IEA electronic annotation

Genes annotated directly (1):
- SLC22A5 (solute carrier family 22 member 5): involved in, IEA
